GOBP_CELLULAR_COMPONENT_MAINTENANCE
Mus musculus, MSigDB 2026.2.Mm, GO biological process

cellular component maintenance

Exact source: GO:0043954

Members (123):
- Abhd17b (abhydrolase domain containing 17B)
- Abl2 (ABL proto-oncogene 2, non-receptor tyrosine kinase)
- Adgrb3 (adhesion G protein-coupled receptor B3)
- Adgrl3 (adhesion G protein-coupled receptor L3)
- Afdn (afadin, adherens junction formation factor)
- Apoe (apolipoprotein E)
- App (amyloid beta precursor protein)
- Appl1 (adaptor protein, phosphotyrosine interaction, PH domain and leucine zipper containing 1)
- Arf6 (ARF GTPase 6)
- Bsn (bassoon)
- C1ql1 (complement component 1, q subcomponent-like 1)
- C1ql2 (complement component 1, q subcomponent-like 2)
- C1ql3 (C1q-like 3)
- C1ql4 (complement component 1, q subcomponent-like 4)
- C1qtnf3 (C1q and tumor necrosis factor related protein 3)
- Cadm1 (cell adhesion molecule 1)
- Camsap3 (calmodulin regulated spectrin-associated protein family, member 3)
- Cbln1 (cerebellin 1 precursor protein)
- Cbln2 (cerebellin 2 precursor protein)
- Cbln3 (cerebellin 3 precursor protein)
- Cbln4 (cerebellin 4 precursor protein)
- Cd177 (CD177 antigen)
- Cfl1 (cofilin 1, non-muscle)
- Ckap5 (cytoskeleton associated protein 5)
- Cldn1 (claudin 1)
- Cldn3 (claudin 3)
- Clrn2 (clarin 2)
- Cntnap1 (contactin associated protein-like 1)
- Cntnap2 (contactin associated protein-like 2)
- Csf1r (colony stimulating factor 1 receptor)
- Csmd2 (CUB and Sushi multiple domains 2)
- Ctbp2 (C-terminal binding protein 2)
- Ctnnd2 (catenin delta 2)
- Cttn (cortactin)
- Dgkz (diacylglycerol kinase zeta)
- Dipk1c (divergent protein kinase domain 1C)
- Dlg1 (discs large MAGUK scaffold protein 1)
- Dlg2 (discs large MAGUK scaffold protein 2)
- Dlg3 (discs large MAGUK scaffold protein 3)
- Dlg4 (discs large MAGUK scaffold protein 4)
- Dlgap1 (DLG associated protein 1)
- Dsc1 (desmocollin 1)
- Dsp (desmoplakin)
- Elmod3 (ELMO/CED-12 domain containing 3)
- Epb41l3 (erythrocyte membrane protein band 4.1 like 3)
- Erbb4 (erb-b2 receptor tyrosine kinase 4)
- Erc1 (ELKS/RAB6-interacting/CAST family member 1)
- Erc2 (ELKS/RAB6-interacting/CAST family member 2)
- F2r (coagulation factor II thrombin receptor)
- F2rl1 (F2R like trypsin receptor 1)
- Fcgr2b (Fc receptor, IgG, low affinity IIb)
- Fermt2 (fermitin family member 2)
- Fyn (Fyn proto-oncogene, Src family tyrosine kinase)
- Git1 (GIT ArfGAP 1)
- Grin1 (glutamate receptor, ionotropic, NMDA1 (zeta 1))
- Grin2b (glutamate receptor, ionotropic, NMDA2B (epsilon 2))
- Grin3a (glutamate receptor ionotropic, NMDA3A)
- Grn (granulin)
- Homer1 (homer scaffolding protein 1)
- Hspa8 (heat shock protein family A (Hsp70) member 8)
- Igf1r (insulin-like growth factor I receptor)
- Inava (innate immunity activator)
- Ins1 (insulin I)
- Ins2 (insulin II)
- Insr (insulin receptor)
- Itga3 (integrin alpha 3)
- Itgb1 (integrin beta 1 (fibronectin receptor beta))
- Itgb3 (integrin beta 3)
- Itpka (inositol 1,4,5-trisphosphate 3-kinase A)
- Kifc3 (kinesin family member C3)
- Kirrel1 (kirre like nephrin family adhesion molecule 1)
- L1cam (L1 cell adhesion molecule)
- Lnpk (lunapark, ER junction formation factor)
- Lypd10 (Ly6/PLAUR domain containing 10)
- Lypd11 (Ly6/PLAUR domain containing 11)
- Magi2 (membrane associated guanylate kinase, WW and PDZ domain containing 2)
- Mpp2 (membrane protein, palmitoylated 2 (MAGUK p55 subfamily member 2))
- Mpz (myelin protein zero)
- Mtmr2 (myotubularin related protein 2)
- Mtss1 (MTSS I-BAR domain containing 1)
- Nedd9 (neural precursor cell expressed, developmentally down-regulated gene 9)
- Nlgn1 (neuroligin 1)
- Nrxn1 (neurexin I)
- Ophn1 (oligophrenin 1)
- Pacsin1 (protein kinase C and casein kinase substrate in neurons 1)
- Pard6a (par-6 family cell polarity regulator alpha)
- Pclo (piccolo (presynaptic cytomatrix protein))
- Pick1 (protein interacting with C kinase 1)
- Pjvk (pejvakin)
- Pkp1 (plakophilin 1)
- Pkp2 (plakophilin 2)
- Plekha7 (pleckstrin homology domain containing A7)
- Plxna4 (plexin A4)
- Ppfia2 (protein tyrosine phosphatase, receptor type, f polypeptide (PTPRF), interacting protein (liprin), alpha 2)
- Prickle1 (prickle planar cell polarity protein 1)
- Prickle2 (prickle planar cell polarity protein 2)
- Prnp (prion protein)
- Prtn3 (proteinase 3)
- Psd (pleckstrin and Sec7 domain containing)
- Rab3a (RAB3A, member RAS oncogene family)
- Rapsn (receptor-associated protein of the synapse)
- Rimbp2 (RIMS binding protein 2)
- Rims1 (regulating synaptic membrane exocytosis 1)
- Rims2 (regulating synaptic membrane exocytosis 2)
- Rims3 (regulating synaptic membrane exocytosis 3)
- Sdf4 (stromal cell derived factor 4)
- Sema3a (sema domain, immunoglobulin domain (Ig), short basic domain, secreted, (semaphorin) 3A)
- Shank1 (SH3 and multiple ankyrin repeat domains 1)
- Shank2 (SH3 and multiple ankyrin repeat domains 2)
- Shank3 (SH3 and multiple ankyrin repeat domains 3)
- Shroom2 (shroom family member 2)
- Sort1 (sortilin 1)
- Syngap1 (synaptic Ras GTPase activating protein 1 homolog (rat))
- Tanc1 (tetratricopeptide repeat, ankyrin repeat and coiled-coil containing 1)
- Tanc2 (tetratricopeptide repeat, ankyrin repeat and coiled-coil containing 2)
- Tjp1 (tight junction protein 1)
- Tprn (taperin)
- Trem2 (triggering receptor expressed on myeloid cells 2)
- Vdr (vitamin D (1,25-dihydroxyvitamin D3) receptor)
- Vps35 (VPS35 retromer complex component)
- Whrn (whirlin)
- Zfp804a (zinc finger protein 804A)
- Zmynd8 (zinc finger, MYND-type containing 8)
